Organism: Homo sapiens
Source: Enrichr library Rummagene transcription factors
Set type: gene sets mined from supplementary tables of open-access papers
Resource: https://rummagene.com/

Genes (93):
ARID5B, ARNT, ARNT2, ATF1, ATF3, ATF4, ATF6, BACH1, BCL11A, BCL6, BHLHE41, BORCS8-MEF2B, CENPB, CREB3, CREM, CTCFL, CUX1, E2F2, E2F3, E2F4, EGR1, ELF2, ELK3, ESRRA, ETS1,
FLI1, FOSB, FOXA1, FOXK1, FOXO3, FOXP2, GFI1, HINFP, HIVEP1, HMGA1, IKZF1, IRF2, IRF4, IRF7, IRF9, JDP2, JUN, KLF13, KLF15, KLF16, KLF4, KLF6, LYL1, MAF, MAFK,
MBD2, MEF2B, MEF2C, MEF2D, MEIS2, MLX, MXI1, MYBL2, NFATC1, NFATC2, NFATC3, NFE2L1, NFE2L2, NFKB2, NFYA, NFYB, NR1D1, NR2F2, NR4A1, NR4A2, PRDM1, RARA, RELB, RFX1, RFX5,
RORA, RREB1, SP1, SP4, SREBF1, SREBF2, STAT5B, STAT6, TAF1, TAF1L, TCF3, TCF4, TEAD1, USF1, USF2, VDR, XBP1, ZKSCAN1

Gene set: PMC8440555-41467 2021 25704 MOESM9 ESM.xlsx-7g MEF2C targets-Target MEF2C
Study: PMC8440555
